# oligodendrocyte differentiation (GO:0048709)

Organism: Rattus norvegicus
Source: miEAA, GO Annotations indirect mature

microRNAs (10):
rno-miR-200a-3p, rno-miR-16-5p, rno-miR-145-5p, rno-miR-34a-5p, rno-miR-132-3p, rno-miR-15b-5p, rno-miR-101a-3p, rno-miR-1-3p, rno-miR-34a-3p, rno-miR-206-3p
